# RP3-430N8.11

Organism: Homo sapiens
Source: miEAA, NPInter precursor

microRNAs (1):
- hsa-mir-24-1
